# spermatogenic failure 9

Organism: Rattus norvegicus
Source: Rat Genome Database disease ontology annotations
Evidence codes: ISO sequence orthology

A male infertility characterized by round-headed spermatozoa lacking an acrosome and that has material basis in autosomal recessive inheritance in a mutation in the DPY19L2 gene on chromosome 12q14.

Genes annotated directly (1):
- Dpy19l2 (dpy-19 like 2): ISO from OMIM; ISO from ClinVar PMID:21397064

Identifier: DOID:0111156
Synonyms: complete globozoospermia; SPGF9; total globozoospermia
Parent terms: is a autosomal recessive disease; is a male infertility due to globozoospermia
